Organism: Homo sapiens
Source: Enrichr library Rummagene signatures
Set type: gene sets mined from supplementary tables of open-access papers
Resource: https://rummagene.com/

Labelled up (693):
ABCA3, ABCA6, ABCA9, ABCB6, ABCC6, ABHD11, ABHD17C, ABLIM1, ACKR3, ACOT1, ACOT2, ACP2, ACR, ACSF2, ACTA2, ADAMTS1, ADAMTS9, ADCY9, ADGRF5, ADGRL2, AFAP1L1, AGFG2, AIFM2, ALDH1A3, ALDH3A2,
ALDH4A1, AMDHD2, AMN1, ANKRD33B, ANKRD35, ANKS1A, ANXA4, APBB1, APLN, APOD, APOL1, APOL2, APOL3, APOL4, APOL6, ARHGAP23, ARHGAP26, ARHGAP27, ARHGAP39, ARHGEF3, ARHGEF6, ARHGEF7, ARL4C, ARMCX3, ASXL3,
ATF3, ATL1, ATP1B1, ATP6V0A1, ATP7B, AVPI1, B3GALNT1, B3GALT4, B4GALT5, BCL2L1, BCLAF3, BCORL1, BIRC3, BMERB1, BMI1, BMP2, BST1, CA5B, CALCOCO2, CAMKK2, CARHSP1, CARMIL1, CASK, CASP7, CAVIN4,
CBR1, CC2D2A, CCDC102A, CCDC69, CCDC85B, CCDC88C, CCNA1, CCND1, CCND2, CCND3, CCRL2, CD109, CD2BP2, CD34, CD47, CD55, CDC25B, CDC42EP2, CDC42EP4, CDH13, CDH6, CDKN1C, CDON, CDS2, CEACAM1,
CEACAM5, CEACAM6, CEACAM7, CEBPD, CEP290, CERS1, CES2, CHRNA1, CHST2, CIAO2B, CITED2, CKLF, CLCN7, CLDN1, CLDN5, CLEC1A, CLU, CMAS, CMBL, CMTM7, CNKSR3, CNNM3, COBLL1, COL12A1, COLEC12,
COMMD3-BMI1, CORO1B, CORO2A, CORO2B, CPNE8, CRACD, CSF1, CTC1, CTDSPL, CTSB, CTSK, CUTA, CXADR, CXCL1, CXCL2, CXCL3, CYBA, CYLD, CYP4X1, CYYR1, DACH1, DBNDD1, DBNDD2, DCHS1, DDIT4L,
DENND4C, DEPP1, DGKA, DIPK2A, DIPK2B, DMTN, DNAJC1, DOCK11, DOCK5, DOP1B, DPP4, DST, DTNA, DTX3L, DTX4, DUSP10, DUSP14, DUSP3, DUSP5, DYNC2H1, DYNLRB1, EBF1, ECH1, EEF2K, EFNB1,
EGLN3, ELFN1, ELMOD1, ENDOD1, ENO2, ENTREP1, EPHX4, EPN3, EPOR, EPS8L2, ESPN, ETS2, EVA1C, EVC, EXD2, EXTL3, EZR, FABP5, FABP5P3, FAM107A, FAM89A, FANCE, FAS, FAXDC2, FBXL16,
FBXO31, FBXO6, FCHSD1, FDX2, FDXR, FES, FHL1, FIG4, FLOT2, FLYWCH1, FN3K, FNDC4, FOXF1, FOXO3, FOXRED2, FRY, FYN, GADD45A, GALNT12, GALNT15, GAS2L3, GCNT1, GDF15, GDF5, GDPD5,
GGH, GLMP, GLRX, GPD1L, GPR137C, GPR162, GPRC5B, GRB14, GREB1L, GRINA, GRK5, GRN, GTPBP8, HDAC11, HDAC5, HDAC9, HECTD3, HELZ2, HGSNAT, HID1, HIKESHI, HLX, HMOX1, HOOK2, HOXB8,
HSD3B7, HSPA12B, HSPA1A, HSPA1B, HTR1B, HYCC1, ICAM1, ICAM2, IFI27, IFI27L1, IFI27L2, IFIH1, IFIT2, IFIT3, IFITM2, IFITM3, IGFBP2, IGFBP5, IL17RA, IL27RA, IL6, INA, ING5, INKA2, INPP1,
INPP5J, INS, IQCK, IQCN, IRAG1, IRF1, IRF7, IRS2, ISCU, ISG20, ITGA3, ITGA4, ITGA6, ITGB4, ITGB8, ITPKA, ITPKB, ITPR3, JAG1, JOSD1, JUND, KAT2B, KCNJ2, KCTD12, KCTD13,
KDR, KHDRBS3, KIF19, KITLG, KLF2, KLF6, KLHDC8B, KLRG1, LDAF1, LDLR, LDLRAP1, LGALS3, LGALS9, LGALS9B, LGALS9C, LGR4, LIFR, LONRF1, LPCAT4, LRCH4, LRFN3, LRFN4, LRP11, LRRC45, LRRC8B,
LRRC8E, LRSAM1, LSS, LTBR, LURAP1L, LYN, LYPD6, LYVE1, MACIR, MAFB, MAMDC2, MAMLD1, MAN1A1, MAP3K5, MARVELD1, MCAM, MCOLN1, MDFIC, MDK, MEIS2, MEPCE, MFSD6, MFSD8, MICAL3, MIEF2,
MINDY2, MLKL, MOSPD1, MPC1, MPP7, MPZL2, MRAS, MRPL34, MRPL38, MRPS18B, MTSS2, MTURN, MVP, MYADM, MYO18A, MYO5C, MYOZ2, MYRIP, N4BP3, NAA60, NAGS, NBEAL2, NDRG1, NDRG4, NDST1,
NDUFA2, NEDD4L, NES, NEU1, NFKB2, NHSL3, NID2, NIPAL2, NIPAL3, NLGN4X, NLGN4Y, NMI, NOSIP, NPC1, NPR1, NR5A2, NRROS, NTHL1, NTSR1, NUAK2, OAF, OAS1, OGFRL1, OLFML3, OPTN,
ORAI3, OSBPL10, OSBPL3, OSGIN1, OSMR, P2RX4, P2RX7, PALD1, PAQR4, PARD6A, PARP14, PBX1, PCBP4, PCDH12, PCDH7, PCYT2, PDCD2L, PDE2A, PDE6D, PDK2, PDK4, PDLIM1, PDP1, PECAM1, PEMT,
PERP, PEX16, PGF, PGPEP1, PHLDA1, PHLDB2, PHLPP1, PHLPP2, PI16, PLA2G15, PLA2G4C, PLAGL1, PLAU, PLCB1, PLCD3, PLEKHF1, PLEKHG1, PLEKHM1, PLIN2, PLK2, PLPP1, PMP22, POLG2, POLR3G, POLR3GL,
POMK, POU2F2, PPARA, PPL, PPM1H, PPP1R15A, PPP1R3C, PPP2R5B, PPP3CC, PRICKLE4, PRKAB1, PRKAR2B, PRSS12, PRUNE2, PRXL2B, PRXL2C, PSG1, PSG3, PSG4, PSG6, PSG7, PSG8, PSG9, PTGER4, PTPRH,
PTPRJ, PTPRR, QPCT, RAB11A, RAB11FIP1, RAB29, RAB3B, RAB3IL1, RAB3IP, RABIF, RAD50, RAI2, RAPGEF5, RARG, RASIP1, RASSF2, RASSF7, RELB, RESF1, RETSAT, RFK, RFNG, RGS14, RHBDF1, RHBDF2,
RHOQ, RHPN1, RIMS2, RIN1, RNASE1, RNF125, RNF144B, RNF149, RNF19A, RP1L1, RPP25, RRAGC, RSPO3, RTL8A, RTL8B, RTL8C, S100A6, SAMD10, SAMHD1, SANBR, SAP30L, SARM1, SAT1, SCARA3, SCN3B,
SCN5A, SCN9A, SCRN1, SCUBE1, SDC4, SDCBP, SEC11C, SELPLG, SEMA4B, SEMA6B, SERINC5, SERPINB2, SERPINE2, SFXN3, SH3BP5, SH3TC2, SHROOM1, SIK3, SLC12A2, SLC12A7, SLC16A2, SLC16A9, SLC17A5, SLC1A1, SLC25A4,
SLC26A11, SLC2A12, SLC2A13, SLC2A6, SLC30A4, SLC37A1, SLC38A1, SLC46A1, SLC46A3, SLC49A4, SLC4A11, SLC67A1, SLC6A15, SLC7A7, SLCO4A1, SMAD1, SMCHD1, SORBS1, SORT1, SPECC1, SPTA1, SQSTM1, SRGAP1, SSH3, ST3GAL1,
ST3GAL5, ST6GALNAC1, STC1, STEAP1, STEAP1B, STING1, STK10, STK3, STMN3, STX11, STX4, STX7, STXBP1, SULF1, SULF2, SYNE1, SYNE3, SYNGR2, SYNGR3, SYT1, SYT9, TACC1, TACC2, TACSTD2, TAP1,
TBC1D24, TCEA2, TCEAL7, TCP11L2, TEAD4, TFEB, TFPI2, TGFA, TGFBR3, THBD, THBS3, THSD7A, TM4SF1, TMC6, TMCC3, TMEM140, TMEM179B, TMEM200C, TMEM219, TMEM35A, TMEM51, TMEM63B, TMEM71, TMOD2, TNFAIP2,
TNFAIP3, TNFRSF10A, TNFRSF10B, TNFRSF10C, TNFRSF10D, TNFRSF14, TNFRSF1A, TNFSF10, TNFSF13, TNIP1, TOB1, TOP1MT, TOR3A, TPD52, TPPP, TRAF5, TRIB3, TRIM2, TRIM21, TRIM25, TRMT2B, TSEN54, TSPAN5, TSR3, TTC28,
TTC9, TUBB2A, TUBG2, TYRO3, TYW1, TYW1B, UAP1L1, UBE2L6, UCP2, UNC5B, UNC93B1, USP31, VAMP8, VASH1, VAT1L, VIPR1, VMA22, VSIR, VWCE, WARS1, WDR19, WDR54, WDR81, WFS1, WHAMM,
WSCD1, XIRP2, XYLT2, YWHAH, ZBTB22, ZC3HAV1, ZCCHC2, ZFHX2, ZFHX4, ZFPM2, ZFYVE28, ZKSCAN3, ZKSCAN4, ZNF205, ZNF213, ZNF267, ZNF346, ZNF524

Set: PMC6861289-41598 2019 53490 MOESM11 ESM.xlsx-Up90 Vs6H SB AND DOWN-6h UP CvSB 698
Study: PMC6861289
